ASPDH (Homo sapiens): relations recorded in curated interaction databases

ASPDH interacts with CFTR (IntAct) [PMID 35156780]; CHORDC1 (BioGRID) [PMID 26344197]; CORO1A (BioGRID) [PMID 26344197]; CORO1B (BioGRID) [PMID 26344197]; CPNE7 (BioGRID) [PMID 33961781]; GALK2 (BioGRID) [PMID 26344197]; GGT7 (BioGRID) [PMID 33961781]; GNPNAT1 (BioGRID) [PMID 26344197]; HK1 (BioGRID) [PMID 26344197]; JUN (IntAct) [PMID 25609649]; PPP2R5D (BioGRID) [PMID 33961781]; SPATC1L (BioGRID) [PMID 26186194]; TPM2 (IntAct/BioGRID) [PMID 26186194, 28514442]; UBE2N (BioGRID) [PMID 26344197].